GO term: stress-activated MAPK cascade
Species: Macaca mulatta
Database: Gene Ontology annotations
Description: A MAPK cascade that starts with the activation of a stress-activated MAP kinase cascade.
Identifier: GO:0051403
Synonyms: stress-activated MAPK signaling pathway; stress-activated MAPK signalling pathway; stress-activated MAPKKK cascade; stress-activated MAPKKK signaling pathway; stress-activated MAPKKK signalling pathway
Parent terms: is a MAPK cascade; is a stress-activated protein kinase signaling cascade
Aspect: biological process
Evidence codes: IBA biological aspect of ancestor; IEA electronic annotation

Genes annotated directly (2):
- MAP3K13 (mitogen-activated protein kinase kinase kinase 13): involved in, IBA; IEA
- MAP3K20 (mitogen-activated protein kinase kinase kinase 20): involved in, IEA; IBA

Genes annotated directly: involved in, IEA (10):
MAP2K6, MAP3K5, MAP3K7, MAPK1, MAPK11, MAPK13, MAPK14, MAPK3, MAPK8, TAOK2
